Phenotype: Posterior predominant thick cortex pachygyria
Species: Homo sapiens
Database: Human Phenotype Ontology gene annotations
Description: Pachygyria with cortical thickness above 10 mm with and a posterior predominant severity gradient. The severity gradient is determined based on the gyral width, with gyri typically wider than 5mm over the more severely affected regions. Posterior predominant gradient indicates pachygyria more severe other the occipital lobes but also includes a rare perisylvian-predominant pachygyria and a temporal predominant pachygyria.
Identifier: HP:0020189
Synonyms: Occipital predomimant classic pachygyria; Pachygyria with cortical thickness over 10 mm posterior predominant
Parent terms: is a Thick pachygyria

Genes with this phenotype in their diseases (1):
- PAFAH1B1 (platelet activating factor acetylhydrolase 1b regulatory subunit 1): Lissencephaly due to LIS1 mutation (ORPHA:95232, occasional)
